Organism: Homo sapiens
Source: Harmonizome dataset Reactome Pathways 2024
Set type: pathway
Association: protein-pathway associations from curated pathways
Measurement: association by literature curation

Genes (10):
- CALCB (calcitonin related polypeptide beta)
- CALCRL (calcitonin receptor like receptor)
- RAMP1 (receptor activity modifying protein 1)
- RAMP2 (receptor activity modifying protein 2)
- RAMP3 (receptor activity modifying protein 3)
- ADM2 (adrenomedullin 2)
- IAPP (islet amyloid polypeptide)
- CALCR (calcitonin receptor)
- CALCA (calcitonin related polypeptide alpha)
- ADM (adrenomedullin)

Gene list: Calcitonin-like ligand receptors
Link: https://reactome.org/PathwayBrowser/#/R-HSA-419812
